# Burkitt lymphoma

Organism: Rattus norvegicus
Source: Alliance of Genome Resources disease annotations
Evidence codes: IEA electronic annotation

A mature B-cell neoplasm of B-cells found in the germinal center.

Associated genes (8):
- Mir21 (microRNA 21): marker via orthology, IEA based on MIR21 (Hsa)
- Cd79b (CD79b molecule): implicated via orthology, IEA based on CD79B (Hsa)
- Btk (Bruton tyrosine kinase): implicated via orthology, IEA based on BTK (Hsa)
- Calr (calreticulin): implicated via orthology, IEA based on CALR (Hsa)
- Myc (MYC proto-oncogene, bHLH transcription factor): implicated via orthology, IEA based on MYC (Hsa), Myc (Mmu)
- Cd40 (CD40 molecule): implicated via orthology, IEA based on CD40 (Hsa)
- Bcl2l2 (Bcl2-like 2): marker via orthology, IEA based on BCL2L2 (Hsa)
- Mir23b (microRNA 23b): marker via orthology, IEA based on MIR23B (Hsa)

Identifier: DOID:8584
Synonyms: African lymphoma; BL; Burkitt's Leukemia; Burkitt's Lymphoma; Burkitt's Tumor; Burkitt's tumor or lymphoma
Parent terms: is a Epstein-Barr virus infectious disease; is a mature B-cell neoplasm
